Organism: Danio rerio
Source: ZFIN single-gene phenotypes, by affected structure or process
Aspect: biological process

Genes whose perturbation gives this phenotype (10):
- akap12b (A-kinase anchoring protein 12b): (decreased occurrence) AB/TU + MO5-akap12b ZDB-PUB-141224-13; (decreased occurrence) AB/TU + MO1-akap12b ZDB-PUB-141224-13
- cnnm2a (cyclin and CBS domain divalent metal cation transport mediator 2a): (increased occurrence) TL + MO1-cnnm2a ZDB-PUB-140513-217
- cnnm2b (cyclin and CBS domain divalent metal cation transport mediator 2b): (increased occurrence) TL + MO1-cnnm2b ZDB-PUB-140513-217
- ddc (dopa decarboxylase): (disrupted) AB/TU + MO1-ddc ZDB-PUB-130903-34
- met (MET proto-oncogene, receptor tyrosine kinase): (decreased rate) WT + MO1-met + MO2-met ZDB-PUB-080801-12
- mtm1 (myotubularin 1): (disrupted) WT + MO1-mtm1 ZDB-PUB-090217-12
- mtmr14 (myotubularin related protein 14): (disrupted) WT + MO1-mtmr14 ZDB-PUB-100420-43
- niv: (disrupted) niv<tg229/tg229> ZDB-PUB-970210-5
- socs4 (suppressor of cytokine signaling 4): (decreased process quality) WT + MO2-socs4 ZDB-PUB-220226-8; (decreased process quality) WT + MO1-socs4 ZDB-PUB-220226-8
- tsc2 (TSC complex subunit 2): (increased occurrence) tsc2<vu242/vu242> ZDB-PUB-200115-3

Phenotype: musculoskeletal movement, spinal reflex action
Involuntary movement caused by the application of a stimulus to an organism and a subsequent movement. The signal processing of this movement takes place in the spinal cord.
Identifier: GO:0050883
Parent terms: is a musculoskeletal movement; is a reflex
